Kinase: STK10 (serine/threonine kinase 10)
Species: Homo sapiens
Database: KEA3, ARCHS4.coexp library
Content: genes co-expressed with the kinase across public RNA-seq samples

Co-expressed genes (300):
ABCA7, ABHD17A, ABTB1, ACAP1, ADA2, ADAM8, ADCY7, ADGRE2, ADGRE3, ADGRE5, ADGRG3, AKNA, ALOX5, ANKRD13D, AOAH, AP5B1, APBB1IP, APOBEC3A, APOBR, AQP9, ARAP1, ARHGAP25, ARHGAP27, ARHGAP30, ARHGAP4,
ARHGAP45, ARHGAP9, ARHGEF1, ARHGEF18, ARHGEF2, ARRB2, ATG16L2, ATP2A3, BTN3A1, C5AR1, CARD11, CCDC69, CCDC88B, CCDC88C, CCR1, CD300LB, CD37, CD4, CD53, CDC42SE1, CEACAM3, CFP, CHST15, CLEC7A, CNN2,
CORO1A, CORO7, COTL1, CPPED1, CR1, CSF2RB, CSF3R, CSK, CSNK1G2, CTDSP1, CTSS, CXCR1, CXCR2, CYBA, CYTH1, CYTH4, DEF6, DENND1C, DENND3, DENND4B, DNM2, DOCK2, DOCK8, DOK3, DPEP2,
DYSF, EFHD2, EHBP1L1, EHD1, ELF4, EML3, ETS1, EVI2B, EVL, FAM157A, FAM53B, FAM78A, FBRS, FCGR3B, FCN1, FERMT3, FFAR2, FGD3, FGR, FLI1, FMNL1, FPR1, FPR2, FRAT1, FRAT2,
FUT7, FYB1, GIMAP8, GLT1D1, GMIP, GNAI2, GPSM3, GRK2, GRK6, GVINP1, HCG27, HCK, HCLS1, HK3, HLA-A, HLA-B, HLA-C, HLA-E, ICAM3, IFITM2, IKZF1, IL10RA, IL16, IL17RA, IL4R,
IL6R, INPP5D, IRF1, ITGAL, ITGAM, ITGAX, ITGB2, JAML, KCNAB2, KLF13, KLF2, LAPTM5, LCP1, LCP2, LFNG, LGALS9, LILRA1, LILRA2, LILRA5, LILRA6, LILRB2, LILRB3, LIMD2, LITAF, LRCH4,
LRP10, LRRC25, LSP1, LST1, LYN, MAN2B1, MAP3K3, MCL1, MEFV, MLLT6, MMP25, MNDA, MOB3A, MPEG1, MSN, MX2, MXD1, MYO1F, MYO1G, MYO9B, NADK, NBEAL2, NCF1, NCF1B, NCF1C,
NCF2, NCF4, NFAM1, NIBAN1, NLRC3, NLRC4, NLRC5, NLRP1, NOD2, NRROS, OGFR, OSCAR, P2RY13, PACS1, PARP10, PARVG, PBX2, PBXIP1, PHOSPHO1, PIK3CD, PIK3R5, PILRA, PLCB2, PLEKHO2, PLXNC1,
PPM1M, PPP1R18, PPP1R9B, PREX1, PRKCD, PRKD2, PROK2, PSD4, PSTPIP1, PTAFR, PTK2B, PTPN6, PTPRC, PTPRJ, R3HDM4, RAB43, RAC2, RAPGEF1, RARA, RASA3, RASAL3, RASGRP2, RASGRP4, RASSF2, RASSF3,
RASSF5, RCSD1, RELT, RGS14, RGS19, RHOG, RIN3, RIPOR2, RNF149, RNF166, RPS6KA1, S1PR4, SAP25, SASH3, SBNO2, SECTM1, SELL, SELPLG, SEMA4D, SH3BP1, SH3BP2, SHKBP1, SIGLEC14, SIGLEC5, SIPA1,
SIRPB1, SIRPB2, SLC12A6, SLC12A9, SLC6A6, SMAP2, SORL1, SPI1, SSH2, STAT5B, STAT6, STK40, STXBP2, SUN2, SYK, TAGAP, TAP1, TBC1D10C, TBXAS1, TCIRG1, TFEB, TGFB1, THEMIS2, TLN1, TLR4,
TLR6, TLR8, TMC6, TMC8, TMEM154, TNFRSF10C, TNFRSF14, TNFRSF1B, TRANK1, TXNIP, TYK2, TYMP, TYROBP, UNC13D, VASP, VAV1, VNN2, WAS, WIPF1, XPO6, YPEL3, ZAP70, ZBTB7B, ZDHHC18, ZYX
